Organism: Mus musculus
Source: MSigDB 2026.2.Mm, Mammalian Phenotype Ontology

Members (442):
1700067K01Rik, 4933434E20Rik, Abcc6, Abcc9, Abra, Acadm, Ace, Acta2, Actn2, Actn4, Acvrl1, Adam19, Adamts3, Adamtsl2, Adcy9, Adm, Adora2a, Agt, Agtr1a, Ahr, Aldh1a2, Amn, Ank, Ap2b1, Apela,
Apoe, Arhgap18, Arid2, Asb7, Atf2, Atg16l1, Atmin, Atp11a, Atp13a3, Atp2a2, Atp7a, Auts2, B9d2, Baz1b, Bcas3, Bmp10, Bmp4, Bmp5, Bmpr2, Braf, Brd2, Capza2, Carmn, Cav1, Cavin2,
Cbx6, Ccdc39, Ccm2, Ccn1, Cdh5, Cdo1, Cert1, Cfap45, Cfap53, Cfc1, Cfh, Chd7, Chrd, Chst11, Chtop, Cir1, Cited2, Clcnkb, Cmip, Cntrl, Cog6, Col1a1, Col3a1, Col4a2, Col5a1,
Commd9, Coro1c, Cpe, Cplane1, Cplane2, Crim1, Crk, Crkl, Csf1, Csf2, Cul3, Cxadr, Cxcl12, Cxcr4, Cybb, Cyp11a1, Daw1, Ddah1, Ddr1, Dennd5b, Des, Dhx35, Dll1, Dll4, Dmxl2,
Dnaaf11, Dnaaf3, Dnaaf4, Dnah11, Dnah5, Dnai1, Dnajb11, Dnm2, Drc1, Dync2h1, Dynll1, Ece1, Edn1, Ednra, Efemp2, Efnb2, Egfr, Egln3, Ehbp1l1, Eln, Elp1, Emilin1, Eng, Enpp1, Epas1,
Ephb4, Ermp1, Etv2, Eya1, F2r, Fam20a, Fas, Fbln1, Fbln5, Fbn1, Fgf10, Fgf15, Fgf8, Fgfr2, Fkbp10, Flna, Flnb, Flt1, Flt4, Flvcr2, Fn1, Fnip1, Foxc1, Foxc2, Foxe3,
Foxf1, Foxh1, Foxj1, Foxm1, Foxo1, Frem2, Fuz, Galnt1, Galnt3, Gas2l2, Gata3, Gata4, Gata5, Gbx2, Ghr, Gja1, Gja5, Gla, Gm5148, Gm5544, Gpc3, Gper1, Gpr180, Gt(ROSA)26Sor, Gulo,
H13, H2-Ab1, Hand2, Hbegf, Hdac7, Hectd1, Hexim1, Hey2, Hif1a, Hif3a, Hmox1, Hoxa1, Hoxa13, Hoxa3, Hoxd3, Hps1, Hps4, Hps5, Hras, Hspb6, Hspg2, Idua, Ift140, Ift27, Ift88,
Igfbp6, Il15, Il1rn, Invs, Isl1, Itga5, Jmjd6, Jun, Kank4, Kat6a, Kat7, Kcnj8, Kctd10, Kdr, Kif7, Kifbp, Kl, Klf15, Klf2, Klf3, Klf5, Klk1, Klrb1, Krit1, Lama5,
Lcat, Ldlr, Lefty1, Lemd3, Lepr, Lmna, Lmo2, Lox, Lpin1, Lpo, Lrp2, Lsm1, Ltbp1, Ltbp4, Map2k1, Map3k7, Mapk7, Matr3, Mecom, Med24, Mef2c, Megf8, Mgp, Mgrn1, Mib1,
Micu2, Mir204, Mks1, Morc2a, Mospd3, Mpo, Mrtfb, Mus81, Mybphl, Myc, Mycn, Myo9a, Myocd, Nat8f5, Ndst1, Ngfr, Nkx2-5, Nodal, Nos2, Nos3, Notch1, Notch3, Nox1, Npat, Nphs2,
Npr1, Nprl3, Nrp1, Nsun2, Ntf3, Oas1c, Odad2, Olr1, Otulin, P2rx4, Pam, Patz1, Pax3, Pax9, Paxip1, Pcdha9, Pcsk5, Pde6b, Pdgfb, Pdgfrb, Pdpn, Pdzk1, Pepd, Phc1, Phox2b,
Pierce1, Pigv, Pik3ca, Pitx1, Pitx2, Pkd1, Pla2g15, Plekhg5, Plod1, Plvap, Plxnd1, Pnpla6, Poglut1, Polb, Poldip2, Pon1, Pon2, Pon3, Prdm1, Prkcd, Prmt7, Prrc2b, Prrx1, Prss12, Psen1,
Psme4, Psph, Ptger4, Ptgis, Pth1r, Ptk2, Ptk7, Ptprj, Pxn, Qsox1, Rala, Ramp2, Rarb, Rasa1, Rasip1, Rbpj, Rdh10, Ren1, Rere, Rgs2, Rgs5, Ripply3, Rora, Rpgrip1l, Rras,
Rrm2b, Rxra, Ryr1, S1pr1, Sap130, Scarb1, Scx, Sdc2, Sdhd, Sec24b, Sema3c, Setd5, Sgcd, Sh3pxd2a, Shc1, Shh, Six1, Slc2a10, Slc5a7, Slc6a4, Slit2, Smad2, Smad5, Smad6, Smad7,
Smarca4, Smg9, Smpd4, Smyd3, Sod3, Sox4, Spart, Spp1, Ssr2, Stk11, Stk39, Sufu, T, Tab1, Tal1, Tbc1d32, Tbx1, Tbx2, Tbx4, Tbx6, Tcf7l2, Tdg, Tent5c, Tfap2a, Tgfb2,
Tgfbr1, Tgfbr2, Thsd4, Timp1, Timp3, Tk1, Tll1, Tlr4, Tmbim1, Tmem100, Tmem174, Tmem67, Tnf, Tnfrsf11b, Tnfsf4, Traf6, Trappc9, Trim45, Ttn, Tulp4, Unk, Vangl2, Vav2, Vav3, Vegfa,
Vegfb, Vezf1, Vip, Wasf2, Wdr27, Wfdc2, Wnk1, Wnt5a, Wt1, Xpnpep1, Xrcc5, Zfp36l1, Zfpm2, Zic2, Zic3, Zmiz1, Zmynd11

Gene list: MP_ABNORMAL_ARTERY_MORPHOLOGY
any structural anomaly of the blood vessels that carry blood away from the heart
Exact source: MP:0002191
